Organism: Canis lupus familiaris
Source: Gene Ontology annotations
Aspect: biological process
Evidence codes: IEA electronic annotation

Genes annotated directly (1):
- MAPKAPK5 (MAPK activated protein kinase 5): involved in, IEA

Further genes annotated to more specific terms (2):
PLA2R1, WNT16

GO term: stress-induced premature senescence
A cellular senescence process associated with the dismantling of a cell as a response to environmental factors such as hydrogen peroxide or X-rays.
Identifier: GO:0090400
Synonyms: SIPS
Parent terms: is a cellular senescence
Child terms with annotated genes: oxidative stress-induced premature senescence (2)
